cellular response to aldehyde
Arabidopsis thaliana, Gene Ontology annotations

Any process that results in a change in state or activity of a cell (in terms of movement, secretion, enzyme production, gene expression, etc.) as a result of an aldehyde stimulus.

Identifier: GO:0110096
Parent terms: is a cellular response to oxygen-containing compound
Child terms with annotated genes: cellular response to methylglyoxal (13); cellular detoxification of aldehyde (25)
Aspect: biological process
Evidence codes: IEP expression pattern

Genes annotated directly (1):
- AO4 (aldehyde oxidase 4): involved in, IEP PMID:28188272

Further genes annotated to more specific terms (25):
ADH1, ALDH10A8, ALDH10A9, AT1G08110, AT1G22430, AT1G22440, AT1G32780, AT1G64710, AT1G67280, AT4G22110, AT5G06580, AT5G24760, AT5G42250, DJ1A, DJ1B, DJ1C, DJ1D, GLX1, GLX2-1, GLX2-4, GLX2-5, GLY2, GLYI4, HOT5, SFGH
